Organism: Homo sapiens
Source: Human Phenotype Ontology gene annotations

Genes in whose patients this phenotype was looked for and not seen (3):
- TOP2B (DNA topoisomerase II beta): B-cell immunodeficiency, distal limb anomalies, and urogenital malformations (OMIM:609296, 0/1)
- IKZF2 (IKAROS family zinc finger 2): immunodysregulation with variable immunodeficiency and autoimmunity (OMIM:621233, 0/1)
- TBXAS1 (thromboxane A synthase 1): ghosal hematodiaphyseal dysplasia (OMIM:231095, 0/1)

Phenotype: Positive Coombs test
A positive (abnormal) result of the direct antiglobulin test (DAT; sometimes referred to as the Coombs test). The test is a method of demonstrating the presence of antibody or complement bound to red blood cell (RBC) membranes by the use of anti-human globulin to form a visible agglutination reaction. The DAT tests for antibodies or complement bound directly to erythrocytes, indicating in vivo sensitization.
Identifier: HP:0020026
Parent terms: is a Autoimmune antibody positivity
